Progressive spasticity
Homo sapiens, DisGeNET, all sources

UMLS: C1859520
Class: Finding

Score 0.3 or more (2):
KDM5C, GPT2

Score 0.1 to 0.3 (17):
ABCD1, GALC, HSPD1, MECP2, OPA1, POLG, PSEN1, RARB, RPS6KA3, TBCD, DEGS1, GLRX5, DARS2, RARS2, GJC2, NKX6-2, SELENOI
